Xeroderma pigmentosum
Homo sapiens, Human Protein Atlas

Genes (9):
DDB2, ERCC2, ERCC3, ERCC4, ERCC5, ERCC6, POLH, XPA, XPC
